chamber I of sacculus
Drosophila melanogaster, Alliance of Genome Resources curated wild-type expression

Ventral-most chamber of the sacculus of the antenna, where the opening is located (Shanbhag et al., 1995).

Identifier: FBbt:00110024
Parent terms: is a antennal segment 3 sense organ; is a external compound sense organ; part of sacculus
Child terms with annotated genes: sensillum of sacculus chamber I (3)

Genes expressed here (4):
- Ir40a (Ionotropic receptor 40a): (adult stage, in situ reporter) PMID:27161501
- Ir25a (Ionotropic receptor 25a): (adult stage, in situ reporter) PMID:27161501
- Ir93a (Ionotropic receptor 93a): (adult stage, in situ reporter) PMID:28736172
- Ir21a (Ionotropic receptor 21a): (adult stage, in situ reporter) PMID:27161501
